nephroma
Rattus norvegicus, Rat Genome Database disease ontology annotations

A kidney benign neoplasm that is located in the kidney cortex.

Identifier: DOID:0080615
Synonyms: benign nephroma
Parent terms: is a kidney cortex disease; is a kidney benign neoplasm
Child terms with annotated genes: adult cystic nephroma (1)
Evidence codes: ISO sequence orthology

Genes annotated directly (1):
- Dicer1 (dicer 1 ribonuclease III): ISO PMID:24481001
